# Tyrosine Hydroxylase Deficiency

Organism: Mus musculus
Source: SMPDB, Enrichment Map gene sets
Note: members projected from human orthologs

Genes (3):
Th, Ddc, Pnmt

Identifier: SMP0000497
